Experiment (factor, cell type, genome): MYOD1 C2C12 MM9
Species: Mus musculus (genes given as human orthologs)
Database: ChEA3, ENCODE ChIP-seq library
Content: genes bound by the factor in one ENCODE ChIP-seq experiment

Putative targets (862):
DMP1, HMGA1, RAPSN, PRSS23, AVIL, LLPH, PLA2R1, LRIG2, PKN1, CAVIN4, DISP2, PRRX2, RUNDC3A, TPCN1, OMP, SLC48A1, SLC2A5, PKD1, KRT80, TMEM191C, LZTS2, ZFP1, LGR5, MOB3C, EMP3,
FADS3, SRGAP3, PLXNA2, AP2A2, PRICKLE1, F2RL2, FGF11, TNFRSF12A, ZRANB3, PSMD4, TXNDC12, ECT2, ASS1, ACOT11, NHLRC4, SRC, ENTPD1, IRAG2, SMIM5, TGFBR2, ARID5A, FDFT1, PPAN, TRAF3IP2, TANC1,
MIR491, IGFN1, ADO, HMBOX1, CYGB, NWD1, MICAL2, DAGLA, PPP4R2, MYOF, SRXN1, PPP1R9B, ALDOA, IFRD1, NXN, CIRBP, USP43, CDK5, SIAH2, CEP70, TSLIG3A, MRTFA, EHD1, R3HDM1, SNORA2B,
DUSP3, B3GALT4, DGAT2, WNT9A, TTN, SAMD8, RIMBP3, MIR190A, SYNPO2L, TBC1D10B, KRTAP4-7, AIF1L, TXLNB, CST6, HTRA2, TBC1D24, MYC, TRMT61B, ASCL5, STARD13, AGTRAP, TRAPPC1, WWTR1, RBM6, RAMP1,
MIR191, CDK20, MIR24-2, YPEL4, TET3, KRTAP4-8, MLYCD, PRSS22, SELP, ID1, AFMID, IGF1, IL21R, MGST3, DUSP1, NHLRC1, DMRT3, CORO6, ZHX2, EIF4E, PLEKHH2, PRKACA, TPM2, ABCG2, ACAT1,
SLC38A9, FMNL3, LAMA2, ADARB1, ASAH1, FOSL1, DYNLL1, KRTAP1-5, ANKRD1, PLEKHA7, NDUFAF3, UCHL5, RRP15, KRTAP1-4, CD7, TLE4, TBPL1, TAF3, MIR21, ZMYM4, BID, EPHB2, LDLRAD3, MIDN, PPARD,
DST, DES, TMED4, PFN1, TACC1, LAMB1, SH2D3C, GUCY2GP, DBNDD1, RAB24, TPD52, RPP25, POLM, ARMC6, GLT8D2, IRF4, SH2B2, TFIP11, KANSL2, RBM34, SMARCD3, ANXA6, STAG1, MPDZ, COL4A2,
EGLN3, IFT22, ABCB8, MACROD1, ZBTB12, A4GALT, MARK4, KMT2E, TMEM40, PLA2G15, WDR47, SOWAHC, CDC25B, TRAF1, FRK, STAR, PTPN23, ACSL1, VPS51, NACA, TNIP2, MTUS1, FAM53A, CRYAB, AARSD1,
SEC14L2, SP2, AGBL3, CAPN2, GADD45B, MIR486-1, HES6, EVI2B, TRPC2, CFAP58, RIN1, SDC4, MAMSTR, GPM6B, HMGB1, DENND2B, LRBA, ATG9B, MUSK, PVALB, HID1, MYBPH, ERCC1, MUSTN1, ANGPT1,
STC2, SLC38A1, CADM4, LRRC8B, SPRR1A, LRRFIP1, DTNA, CLEC2D, PLXNA1, NUP107, PER1, ANTXR2, TPPP3, SULF1, ECE2, ARHGAP39, HSD3B7, INPPL1, ASF1B, CHRNA1, XBP1, SOCS5, MC1R, FDX1, CNN2,
PRLR, KRT8, COL5A3, KLHL40, METTL6, LAMB3, CCDC141, PPP1R10, MIR425, CAPN1, CTIF, CD82, CDH15, SLC25A32, PRKN, KLF10, LRRC17, TRIM54, ZBTB34, DCLRE1A, HSPB1, PITPNM1, RILP, P2RX5, FAM124B,
KCNN4, SURF6, ATE1, MON1B, CNNM4, CYSTM1, MFSD11, GSS, UROD, HSPA4L, SERPINA6, NOL4, DNAJB5, COL5A2, ECD, GOT1, EVI2A, ST3GAL2, MIR671, CCDC134, MIR27A, ARB2A, FBLN2, TDRD1, PDLIM4,
TFAP4, LRATD1, TJAP1, RNU11, DCLRE1C, PACRG, BTBD17, PMP22, RUNX1, FXR1, GSDMD, CYB5B, TRAPPC3, TPH2, STON2, ARSJ, FAM111A, MIR22HG, SERPINF1, KRT13, WTAP, GIT1, FBLIM1, NGF, ARMCX6,
DENR, SERTAD4, RAP2B, NTF4, LRCH4, DCAF6, MPC2, KLHL31, SPTBN1, PDLIM3, CHD3, ABHD1, FAM131C, CKAP2, TRIM55, BET1, KANSL1L, TUBB2B, MRPL34, LMAN2, FOXM1, CDK2AP2, FUT8, ITGB6, E2F2,
AUP1, PDLIM2, JSRP1, NEIL1, SLC11A2, ARHGEF9, SCAMP2, OMD, SCN5A, RPP38, PRELID1, KRTAP9-3, NECTIN2, ARHGAP22, GPR132, PADI3, UBE2F, SPSB2, NOTUM, NEAT1, MYH3, SLC17A4, ZFHX3, AZIN1, AGPAT5,
MTFR1L, SRSF2, RRAGD, NOB1, CCDC126, LPIN3, CDIP1, MDM2, PTGIR, ARL4A, HSPA12A, MYL9, MCAM, NOL3, DRC10, MEF2A, FECH, CHID1, SH3PXD2B, GFRA1, NES, DHX32, PALMD, AKAP13, CACNG1,
CLIC1, SPRED2, AIG1, PLCB4, PPFIA4, TMEM231, TUBA4A, ENO3, ASB16, FASN, SFXN5, HES1, UBLCP1, SLF2, SNAI2, RXFP4, ATP2A1, ANGPTL4, ATF4, BFSP2, HMGN2, CHAC1, TMEM9, STAC3, CCDC162P,
NOL9, ADAMTS4, COL4A1, AKNA, RAD51AP1, MTMR4, CCN4, REPIN1, COL7A1, INTS1, NDST4, NSG2, CALCOCO1, SYT17, AHDC1, MRPL1, PLSCR2, TMCC2, SYNC, ENDOD1, RUFY4, RXRG, UBIAD1, EGR1, NEXN,
KCTD7, GDF15, NSMCE1, IFITM3, BCAS2, PCYOX1L, LSM14A, DYNC1LI1, USO1, METTL21A, GALNT6, XIRP1, PIEZO1, PDIA5, CKLF, P2RX6, PURB, LSP1, AJUBA, RTN4, ABHD8, ZFP3, RPS6KB2, CACNB1, LYRM4,
TSPYL5, BCL7A, MYOM3, ELMO3, GTPBP6, PIM3, PIGQ, TMUB1, LMCD1, BTG2, ERBB3, SEPTIN10, NME1, TIAM1, MRPL45, ELOVL1, CYP8B1, TNNT1, PLA2G5, EDEM2, RYR3, SYT12, TRIM16, PINLYP, KRTAP9-9,
HRCT1, CHRNB1, UBE2D1, MFAP3L, S100A2, PRMT1, AKAP9, SAPCD1, PADI2, SPRY2, MSH6, MEGF10, SNRPA, TPM4, PLEKHB1, NR1H4, NUPR1, MPP4, TAS1R1, MAFA, SPSB1, ABLIM2, PKD2L2, TAFAZZIN, PBXIP1,
QRFP, HSPB2, DEPDC7, RO60, TUBB3, TRMT44, RAB31, MED27, MYADM, ITGA3, RCN1, TM2D3, METTL22, MIR23A, VASN, ACSL4, PLD1, ICAM4, CHRND, XRCC1, SH2B1, KRTAP5-1, LAMA5, MAP1S, TULP4,
POP4, SH3BP2, ING3, SEC16B, POPDC2, RNF182, RHOBTB1, CPAP, F2RL1, EHBP1L1, ADAM8, FBN1, KRTAP1-3, RYR1, ARHGAP28, GABPB2, COL1A2, BLNK, CD276, FUNDC2, CHN1, RBM45, SHISA4, POU4F1, CTHRC1,
MIR206, TXNDC5, ARHGEF40, HECTD3, SCX, EYA1, ARHGEF37, IL10RB, GNE, USP49, CBR3, PSAT1, GADD45G, TNC, RSAD2, PTPN12, SRSF3, KANK3, BTF3L4, SLC25A18, STK40, SLC26A2, SPIRE1, NOTCH2, MRGPRE,
KRTAP4-2, IPO4, COXFA4L2, SGK2, ATP13A3, DNTT, TMEM109, RTKN, MAN2A1, MRPS17, CNTROB, THBS1, BAALC, SUGP2, TUBA1C, LAT2, ATP6V1G1, ERLIN2, ANGPTL2, TTLL7, EXOSC9, LTB, FARS2, E2F4, ESYT1,
LOX, PNMA8B, HS3ST3A1, ACTN3, GPHRB, ARF1, HAS2, KIF13A, PATL1, MAP3K2, F2, TXNRD1, PPT1, NINJ1, LGALS3, PRKAG3, SGCB, ASB5, TGFBRAP1, TMEM160, BACH1, TOR1A, ARHGAP17, GATM, NID2,
SLC31A2, GPR39, OSBPL3, LURAP1L, SLC9A9, CPA4, HHIPL1, MOB4, TMEM52B, MYCBP, TTC4, TNF, NDRG1, HABP2, CSRNP1, ZBTB18, DHRS4, SAMD4A, SSBP2, GADD45A, DNM3OS, ADGRG3, HPS6, SEPTIN4, UAP1L1,
SPP1, DOCK10, RAB3A, ARL6IP5, CABLES1, SSC5D, CDC42EP3, DOK7, CPEB3, RAPGEF2, PHC2, PKM, TMEM123, SAAL1, TK1, CD63, EAF1, BCAR1, NHLRC2, DNASE1L1, TNNT3, TTC27, KRTAP5-4, FARP1, SMYD1,
ARFGEF1, ENTHD1, ADGRE5, TBX19, MARCHF5, CYP46A1, MYH1, SLC37A2, ARHGEF2, FSCN2, KMT2C, SH3BGR, SLC2A4, CLIC4, MRM1, SSX2IP, SBK2, SQSTM1, SKIL, FGF7, TMEM120B, RDH5, GATA3, SREBF2, CEP72,
DMPK, TSPAN33, SEPTIN7, JUP, MYLK2, KIF26B, ABRACL, DHRS3, MUS81, SEMA3D, TRERF1, MSLN, KIF23, ARRDC1, FAXC, BST2, OSBPL8, E2F3, KRT9, MYOCD, FAM110A, IRAK1BP1, F2R, PTPRS, NPEPPS,
MIGA2, JTB, COL18A1, MIR22, AMZ2, FABP1, EXO5, DDAH2, SLC6A17, KLHL30, CMBL, GRB2, TUBB2A, FGD4, MILR1, GRHL3, TNS1, SH3GLB1, KIF16B, RHNO1, MFAP4, STON1, SACK1H, LMTK1, BLOC1S1,
GNG4, PRKAR1A, KRTAP4-6, CHRNG, PTGFRN, ARMCX2, TNFSF15, PPP1R18, PPP1R14B, PLA2G2E, ESCO1, FANK1, PSMD3, LGALS1, RHOD, ST3GAL1, SMIM13, PGS1, NFKBIL1, MMD, TMEM119, OPN4, CXXC1, MFSD2A, MPRIP,
TNS2, COQ8B, ARHGAP24, CDC6, ITGA7, NHEJ1, EML1, CMA1, SERINC2, VASP, FBP2, KALRN, TSPYL4, CDH13, TTC9, CFL1, APOBEC2, IRF2BP2, GZF1, SEMA6D, ITGB7, GAR1, NTN4, PAK1, NFIL3,
DHRS9, RNF121, SLC4A2, GSDME, FAM20C, DPT, ACTR3, ACOT7, ABHD2, MKS1, PBX2, DCAF13, RPS6KA4, ZHX1, INTS9, SNAI1, ADSS2, ZNG1A, TAPBP, ATP6V1G2, ALG3, MEIG1, SNORA2C, UBA3, LRRC30,
ATP6V0E2, TUBA1B, CDC34, USP15, COXFA4, CDK5RAP2, CRIP2, SSPN, DUSP6, DUSP13B, MYL11, CEBPB
